FOXO1 (forkhead box O1)
Homo sapiens, ChEA3, ReMap ChIP-seq library

Content: genes near the strongest ChIP-seq peaks of the factor, merged over experiments

Putative targets (1454):
MIR548H2 MIR5188 UBC RNU6-927P ELK3 MIR6076 SMAD3 NEAT1 MIR612 MALAT1 RHOH AMPD3 LINC02332 MAP3K8 EPS15 ADM MIR21 LINC01011 NQO2 LINC01991 TRAC FOSB DNMT1 S1PR2 TRAJ1
TRAJ2 CD55 TRAJ3 MIR4322 SPC24 RN7SL624P TRAJ4 PPP1R13L POLR1G RNU6-450P LINC02265 RAB30 RAB30-DT TRAJ5 HEXIM1 HERPUD1 TRAJ6 TRAJ7 BCL7A ERCC1 KLF9 SERPINB6 TRAJ9 MIR6088 SBF2
ZFP36L1 MDFIC SCARB1 TRAJ10 TRAJ11 STAT1 TRAJ12 ITPKB-IT1 PER1 MIR29B1 RNU6-1336P TRAJ13 MIR29A AFF1 PRM1 TRAJ14 SLC39A1 CALD1 LINC02397 SPON2 CREB3L4 CTBP1-AS MKLN1 PLCD3 LINC-PINT
BICRAL ITPKB-AS1 TBCC MIR378G JTB ACBD4 SLC38A2 TRAJ16 DLGAP1-AS2 MBNL1-AS1 DLGAP1-AS1 RN7SL473P LINC01354 RNU6-148P PPM1N ARID1A MBNL1 ABCA1 VAMP2 RNU5B-1 TRAJ17 RN7SL600P LBR PEX26 RN7SL237P
MIR6883 SELPLG RNA5SP96 HEXIM2 ACTN4 MDM4 PMAIP1 PARP16 TRAJ18 RNU7-1 RNU6-1216P TRAJ19 LINC01058 LINC02017 RN7SL418P MIR6737 PTPN6 C12orf57 H2BC7 H4C5 H2AC7 TRAF1 RN7SL108P TRAJ20 TAGLN
ATXN1 PAMR1 GCSAM RFC2 MIR4785 RNU5A-1 TRAJ21 CLECL1 SNORA70E ADAMTSL4-AS1 TUT7 MIR4289 LNX1 BACH1 PDLIM2 SORBS3 LINC00189 SOCS3 H3C4 RN7SL303P OAZ1 DENND2D RAB13 JSRP1 TRAJ22
MIR1282 GPRC5A MRPL49 FAU RN7SL328P MSL1 P2RY12 CDC42BPG H2BC8 CRTC2 H2AC8 MIR143 ADAM17 MRPL4 ITPRIPL2 PLEKHA2 MCL1 MIR145 CD180 HYPK PPTC7 MIR1284 ATP13A3 ATP6V1E2 TRAJ23
CHI3L2 RTN2 RN7SL459P PNRC2 ZNHIT2 CLIC4 TSKU PLAT RNU6ATAC33P ZC3H12D SNORD118 RHOQ TRAJ24 PRDM1 DYRK2 ATP13A3-DT LINC01960 TCIM DUSP1 SMG6-IT1 RPS27L ZC3H7A HERC3 LINC00114 EVI2B
MIR6751 C1orf198 MIR8073 RHOBTB2 ANXA2R MIR548C ITPRIP SNORA80A MIR4450 BTG1 TMEM107 TANK SERINC4 RNF19B MIR4505 TRAJ25 FOXP1-IT1 SLC15A4 PRM2 PKD1L1 TRAJ26 ZNF608 H3C6 MIR567 LINC01827
MPHOSPH6 CARMN LINC02362 SLC7A6 ARRDC2 RNU6-470P SARAF HMGB1 USPL1 LINC01619 SLC39A10 PTPN18 LINC00862 SYVN1 LINC01700 ZFP36 PLD1 DAD1 TPCN1 DRC10 NDUFS2 LMCD1 MIR6124 CCNG2 NEDD9
RNU6-1329P IL17B FOS MYOF STK17B RNF216-IT1 LINC02139 TM7SF2 RPS27 RN7SKP232 DENND3 ID3 ARL4D RNU6-1187P RAB8B ZBTB20-AS5 ISG20 ADAMTS4 BRD4 SP1 CARINH DDIT4 RNU7-96P TCAF1 NUGGC
TMEM150A MIR4530 RN7SL236P GPRIN3 SNCAIP USP39 YOD1 TRAJ27 GPR183 FBXO32 SLC10A6 DDIT4-AS1 RN7SKP244 LCLAT1 FOXP1 RNU6-1137P ZNF395 RNU6-979P CENPU PKIG MIR200CHG CD72 SIT1 GABARAPL1 ZPLD1
RN7SL277P WDR74 RNU2-2 TRAJ28 SMAD7 FILNC1 MIR200C MIR4762 GSN-AS1 LINC01634 BACH2 CCDC107 C2orf68 NLK LINC01754 DDX60L FOXO3 NCOA7 MIR614 ELL3 FAM3C ESYT1 L2HGDH RNU6-608P ZC3H10
MIR141 RN7SL756P PXDC1 EVI2A MIR548AA2 PLEKHG2 LINC00619 RPL26L1 SERF2 MIR4321 NAGLU BDKRB1 DMAC2L POLM RNF181 JARID2-AS1 RPL41 P2RY14 NPW ZNF598 RNU6-1324P SYNE3 C19orf53 SERPINE1 SNORA59A
MIR4257 PAG1 PGS1 KLRD1 PDCD4 RNA5SP302 NT5E PDCD4-AS1 RN7SKP198 CASC3 PDLIM1 RN7SL219P IFNGR1 RNA5SP160 H4C4 EEIG1 SNORA24B PRELP KANK2 LMBR1L B4GALT3 CYB561A3 RNU6-710P ADAM19 AMH
MYH9 PDE4D TMEM138 PIK3C2B PRM3 CFLAR RUFY3 TRIM41 SLC2A1 TRAJ29 ATP5MG PCSK7 MIR4638 SLC2A1-DT MGME1 SNX5 RNF214 AP4M1 RN7SL222P RNU6-784P SNAP23 RFC1 ZNF106 MCM7 RAPGEF1
URB1 URB1-DT JARID2 H3C2 H4C2 RNU6-1262P HSD17B1 BLOC1S6 LINC00910 MED29 BFSP2-AS1 LINC01993 MIR6838 PAF1 LINC00702 TIMP2 TAGAP H2AC4 TBC1D17 NABP1 ST3GAL2 TSC22D4 STX7 CBLB RNU6-520P
LINC02902 RNA5SP95 SERINC3 LINC01204 SYNGR3 LMOD1 TM4SF1 CCDC69 SNORD17 TM4SF1-AS1 CXCR5 RNA5SP40 NHERF2 RNU6-390P PNKP JUN JUN-DT HTRA4 CBR3 AKT1S1 CHRNA1 ZMYND8 TRAJ30 BLK RN7SL726P
LINC00324 PEAK3 MIR378F BMF-AS1 SQOR LINC00460 ADAMTSL4 ELP3 SPSB1 LINC01812 LINC02399 PTP4A2 LAPTM5 RN7SKP292 GBE1 LINC02354 EPYC RN7SL153P CHRNA9 NYAP1 THUMPD3 COL1A1 CNNM3 SRGAP3 TRIM7
MGAT1 IL4R JUNB BABAM2 ZNF580 MACC1 TMSB4X BORCS6 PA2G4 LINC00570 CTSB VASP ZNF581 VXN IRF2BP2 RBKS FILIP1L CITED2 LINC00877 RN7SL121P KLF6 ALPK2 SLC25A19 TRIB2 SCARNA12
TM4SF4 HERPUD2 RAD23B RNU2-4P NR1D1 AKNA ANKRD44-IT1 GFER NOXO1 HDAC7 CD79A MRI1 RN7SL398P STX5 LDLR PTPRU CNNM3-DT PALMD AKAP8L RNU6-1281P LINC01353 RNU6-15P RN7SL22P VMA22 SLCO4A1
RNU6-1226P NCOA7-AS1 CCN1 PLEC SCOC MIR5191 RASSF3 SIDT2 RN7SL636P DDA1 TUBA1B PGAM2 IMP4 MPZL1 CLEC2D ATP5MGL IFIT2 MIR4750 DDAH1 MLXIP FBLN1 ABTB2 MARVELD1 ZNF784 LINC01303
TMEM131L ERRFI1 HEMK2 SNORD22 OMG MIR106B LINC02240 ABHD8 RNU1-7P BAHCC1 LINC01048 LRP10 MIR93 VAMP5 AURKB TXNIP CCDC106 MIR25 TBC1D22A FAP TRAJ31 MIR3188 SNORD30 LINC02288 MIR6132
MIR4296 STIM2 JUND MIR7845 TRAF3IP2 STK11 MICAL3 H2BC3 LPCAT2 CPA1 EIF2AK3 H4C1 SNORD28 CA9 H3C3 GAB2 PHLDB2 CNPY4 SNORD27 LEPROTL1 SNORD25 SNORD26 JAK1 TGFBR2 SNHG1
TAF6 GIT2 SLC3A2 H1-3 LINC02280 TAS2R41 CCR7 ANKRD13A RN7SKP133 KLF7 LINC01714 OLR1 BFSP1 MIR6070 KIF13A LINC00886 TMEM123 HSPBP1 PTDSS1 MIR5684 MTERF3 TMEM52B MECR H3C1 WBP4
ERGIC1 LINC02130 COPS6 ELF1 LRRK1 CXXC5-AS1 ABTB1 DPP9 TNFRSF13C RN7SL466P MIR3907 RNU1-38P PHLDA3 RND3 NSMCE1 SRGAP1 TTC39C-AS1 DSTN ARHGEF39 ANXA2 RNU4-47P CLMP DLEU2 ZNF281 BRSK1
LINC02901 TP53INP1 LINC00881 ABHD4 KLHL6 PTK7 ASXL1 MIR4740 RNU6-23P CCND3 MIR4487 DUS3L CALM2 LINC01483 PTPN1 NCKIPSD ZNF775 MIR378I MRC2 LINC01953 MIR151A MIR6797 TAF8 COL4A1 PLA2G15
UTP3 MTSS2 SLC39A13 SPARC UBALD2 USP3 XPNPEP1 ARL2-SNX15 DIXDC1 ARL2 TNS3 CAPZA2 COL12A1 MIR7848 ARID3A ARHGEF1 GRINA RNA5SP351 HIC1 CAVIN1 DNM3OS LYPLAL1-DT LEKR1 NAIF1 SLC25A25
LYPLAL1 COL4A2 MIR199A2 RNU6-196P MIDEAS SMIM3 MDS2 CYREN RNU6-1005P UBXN1 ZNF280D CYB5R3 RNU6-501P ETS1 E2F2 LINC02213 ANKRD44 MGAT4B RN7SKP155 ITGAV LINC00880 MIR3921 TRAJ32 PHYHD1 MIR6879
RN7SKP190 MIR1245A DPYS LINC02212 RNA5SP296 AAK1 GM2A ZFAT-AS1 RNU6-430P MIR4736 MAP2K3 MIR212 PHB2 MRPL34 TNFRSF17 LINC02412 DENND4B KATNAL1 MIR6836 EMG1 MIR132 NFKBIZ SQSTM1 PDZRN3-AS1 HOXA9
RNU6-788P MIR7850 RNU7-107P ZNF865 LNPEP LINC01220 CRYAB PTCD2 H1-1 MIR196B LINC00840 CXXC5 IL1R1 GNA13 PFKFB2 LINC02585 SGIP1 HOXA10-AS WDPCP OTUD1 PHTF2 IFNG-AS1 TMEM60 WASF2 RITA1
SYS1 RN7SL660P MIR4492 MRPS27 MIR4466 SPACDR RNA5SP301 PPOX PFDN4 DDX54 MESD ENG PPP2CA ADORA2A ARPC4 NFKBIA ZDHHC7 BMF NID1 CELSR3 STX10 IER2 C1QTNF7 MIR6809 SYS1-DBNDD2
TLE6 LINC01852 HS1BP3-IT1 MIR3661 LRRN4CL RNU7-119P PDGFC TRAJ33 FAM43A RNU7-97P SMPDL3A MIR1204 SPOP INPP5D LINC00427 TADA3 LINC02363 OPTC ALCAM ARPC4-TTLL3 PRDX2 LHFPL2 CCN5 SNX15 CHST15
UTRN COL3A1 ERCC2 YIPF2 TIMM29 TPRG1-AS1 RBM43 LINC02576 ZBTB35 MIR4514 ENSA RNU6-623P ARID1B CDK17 NUAK2 TRIO EHD1 MAFF MIR214 NAPG LINC02694 BICD1 MMP14 SBNO2 TM9SF1
HOXA10 ZNF3 REM2 PTBP3 RNU6-918P MITF LINC02099 MIR29B2 LINC00589 HMGN4 TPRG1 IL2RA RNU6-268P GABPB1-AS1 ARHGAP17 FHL2 RNASEH2B EMX2 RNU6-761P RAI14 TLNRD1 HAND2-AS1 TCTN1 CRYGN BBC3
GABPB1-IT1 ACSS1 UCP2 NPIPB2 MIR3190 SNX29 TRUB1 IGSF6 MIR142 BTG2-DT SP100 AEN GABPB1 RNASEH2B-AS1 KCMF1 LINC01270 TBC1D2B TFAP4 RGS13 BTG2 LBH MAML3 SHISA8 TXLNB MIR1180
SH2D7 MIR29C DDX10 FCRLB FARP2 MEF2D KYNU LINC02398 MIR2117HG CLIP1-AS1 LINC00847 MIR2117 H1-2 MARCHF10 PVT1 TRAJ34 PEBP4 MIR4451 CDC42EP4 BCL6 RNU6-406P HAND2 CREBRF IRF2BPL FIZ1
LINC00396 MRPL52 REPIN1 ATG16L2 LINGO3 B4GALT1-AS1 MRPS23 SLC7A7 PSD3 RNU5F-1 CD27 PDZRN3 RNU2-6P RNU6-880P JCHAIN FIBP C1orf116 SAT1 RNU2-23P RGS2 CCBE1 DGKH ZNF516 RNU1-93P LINC01799
SNHG15 MIR4680 PHF19 LBHD1 CLIP1 CD19 RNU7-80P HIF1A MIR28 MAP3K4 RNU7-4P TNP2 RN7SL2 SNORA9 IRAG2 HIF1A-AS1 TEX41 TSSK4 HEIH TGFBI CAMK1 RN7SL740P B4GALT1 GNLY NCAPH
ADD3 C11orf52 MANBAL SDC4 ZSWIM4 CD27-AS1 MAPK7 LINC02176 RNU6-1121P TAPBPL LINC00582 ZNF516-DT MIR4681 LTBP2 CDK4 MARCHF9 RTN3 LINC01962 MICAL2 PTGES RN7SL649P MMD SNORD3J RASA3-IT1 SCAF8
PPP3CA RABGAP1 B9D1 CCDC85B LHFPL6 KISS1R TACC1 DOP1B BIRC3 TPD52L2 RNU6-118P TILAM CCDC80 PCBP1-AS1 LINC02432 ZNF524 ATN1 MRPL58 FABP7 LINC01627 TEAD1 SYNE2 SCYL1 ACOT8 DENND4A
HOXA11-AS RGS1 CFAP58-DT LSM11 ZSWIM3 EGFR RN7SL392P RNU6-230P MASP1 COTL1 NARF RN7SKP245 IL24 NPAS4 DDR2 BSG RNU6-1136P MIR6784 ASB13 RNA5SP44 H4C6 ZBTB26 CETP SLC40A1 TBL3
H4C11 RN7SL334P MIR4714 TSLIG1 EMILIN1 HOXA11 PLEKHJ1 CFAP58 F2R CTTN RBBP4 RNF24 UQCC3 RN7SKP11 HTR2B TRAJ35 TIMM17A TTC39C CDKL1 LINC02454 TNS4 LMO2 HBP1 OST4 CHMP4A
TOR1AIP2 DUSP12 MIR5010 CD69 MIR6069 UST MBLAC1 PSAP DPYD-AS1 SPIRE2 MIR8055 TXNDC11 CD81-AS1 STN1 EMX2OS CDR2L MCUR1 ZNF860 UGP2 LINC01460 LINC00513 FAM174B LINC01614 CERK CTSW
FANCA RNU4-40P OR2F2 TINAGL1 TES SLC35B1 ZNF487 SRSF10 ARID5A STARD5 MRPL2 COASY TUBA4B RNU12 SSC5D IQCN HMCES TTLL11 TMBIM1 ITGB5-AS1 MTAP RIPOR1 RNASEH2A MIR3127 LNCOG
MYO1G PXDN FAM53B-AS1 CLIP2 AHCYL1 WDFY1 EIF2AK4 TMC3-AS1 WBP1L ASAP1 ITPRIPL1 IFI30 MIR3909 POLDIP3 SOCS5 HES7 ACTA2-AS1 SLC44A2 IKZF2 TPT1-AS1 TPT1 RNU2-59P LZTS2 PLA2G6 REEP5
TOR1AIP1 GCLC TSPOAP1 PRR22 SYNJ2-IT1 YWHAG KIF23 MYLK-AS2 ZNF48 ABHD16B PPFIA4 GPR176 USP21 SF3A2 SPHK1 BNIP3L RABEP2 MIR548D2 SNORA70G CAPN2 TUBA4A MIR6837 RDH10-AS1 MIR192 HOXA7
RNU6-952P DCPS SLC1A5 DHH GRK5-IT1 LINC00545 ALDH1A2 MIR33A RNU6-1138P OVCA2 RNU7-45P SPRED2 FAABTP ALOX5AP CYFIP2 KLHL6-AS1 DNAJB2 DEF8 HTRA1 RUNX2-AS1 LINC02029 EHD2 GASAL1 HSD17B2 GPRC5D-AS1
TNFSF8 DIP2B TMEM105 CYP27B1 MLPH MIR194-2 RMC1 RNY3P9 RNU6-1093P OGA ZFYVE27 LEPR PBXIP1 ATP6V0A1 RNA5SP111 LIMA1 IGF2R AP1M2 MDP1 SORL1 PFAS GRK5 LIPC-AS1 TRABD2A LEPROT
SRSF3 LINC00578 MAP3K5 MIR2467 HJV DDB2 MTUS1 ODAD1 RNU6-1247P RN7SL749P SNORA31 NEK6 KCNIP2-AS1 DHRS12 H2BC14 MT-TG FBXO24 HSPB2-C11orf52 RCSD1 MT-ND3 MIR6789 IL4 ANKRD40 ATP5PO ADORA2A-AS1
UPB1 NXF1 RN7SL771P MT-TR TRAJ36 STAM MT-ND4L EMP3 MT-CO3 H2AC14 LINC01920 ARHGDIB LAMC1 CTC1 AEBP1 MT-ND4 OR10AC1 LINC00525 CCDC117 IMP3 SNX33 ATL3 TXN2 RN7SL820P PRPSAP1
MT-ATP6 THG1L RNA5SP365 JAK2 MT-ATP8 MT-TK CCM2 HSPB2 MIR1229 PDGFD TSSC4 RNA5SP255 STAM-DT C8orf58 NPAT LINC01800 WASHC3 TEK C9 USHBP1 R3HDM4 PTGIR PRPH2 MT-CO2 RNU7-95P
LRCH4 MT-TD TFPI MT-TS1 NDRG1 MIR4712 RN7SL333P PAX8-AS1 ATM HTR1D BRF2 TGIF1 RNY4P20 COL5A1-AS1 HAPSTR1 LINC00994 AVPI1 LUM GINS4 COX19 LINC00385 LINC02541 RNU6-336P UTP25 LINC00649
PLSCR4 LINC00592 IPO4 RNF13 CD81 LINC02874 TMSB10 RAPGEF6 TBC1D31 NRP2 UBASH3B HMOX1 PCIF1 DGKD FCSK MIR4672 PTOV1-AS2 LINC01816 MT-CO1 MT-TY CAPN5 MT-TH MT-TC MIR942 MT-TN
MT-TS2 MT-TA EFEMP2 SHISA4 MT-TW MT-TL2 MIR4420 GSE1 NACC1 MT-ND5 ANKRD13D SNRPE PHC2 RNY1P15 TOR4A GLB1L EEA1 SEPTIN2 STAG1 NARF-IT1 DNAJC15 STK16 KLHL38 DERL1 MIR4708
CTDNEP1 MIR1293 IPO11 FCER1G MT-ND2 DIMT1 BRWD1 NID2 SBF1 MT-TM MT-TQ NAT14 ZBTB6 CCDC9 TRMT1 MT-TI RANBP3 MIR5092 HASPIN ESRP2 RN7SL126P SNX21 LIPE CEP135 MRPL44
USF1 CCER1 TNNC2 ELP5 CFAP161 RNU6-700P HDLBP JADE2 LINC01968 U2AF2 LHFPL3-AS2 MT-ND1 CENPM RPS19 HNRNPF FAM216B MT-TL1 ANKLE1 LINC02909 ZBTB5 SMIM14 DCTN4 TECR MAD2L1BP RNU6-94P
ZNF341-AS1 IL20 CCN4 RNU6-1291P EXT1 TMEM140 CHMP4B SLA EID1 RUSC2 HOXA3 RIPOR2 LINC00426 TSPAN14 RPL26 CCDC97 FOXO1 CYBC1 DISC1 EEF1AKMT3 H4C12 GPR19 SNORA57 ATF7 ALG9-IT1
RNU6-1096P LINC00315 ITPR2 KCNK2
